# MP_DECREASED_SUSCEPTIBILITY_TO_AUTOIMMUNE_DIABETES

Organism: Mus musculus
Source: MSigDB 2026.2.Mm, Mammalian Phenotype Ontology

reduced likelihood that an organism will develop inflammatory pancreatic disease resulting from the body attacking and destroying the insulin-producing beta islet cells of the pancreas

Members (40):
Stat4 H2-D1 Mertk Ctsb Tnfsf4 Cd40lg Il1r1 Rel Flicr Stat6 Icos Pdcd4 B2m Slc5a2 Rpl13a Nfkb1 mt-Nd2 Ica1 Ccl4 H2-K1 Ctsl Ctss Prf1 Ciita Vdr
Ins1 Ighm Ghr Cd4 Sell Ifng Cd86 Il21r Bcl3 Tnfrsf1b Fas Tnfrsf1a Ifngr2 Mpg 1700016L21Rik

Exact source: MP:0004804
